GO term: NAD+ kinase activity
Species: Caenorhabditis elegans
Database: Gene Ontology annotations
Description: Catalysis of the reaction: ATP + NAD+ = ADP + H+ + NADP+.
Identifier: GO:0003951
Synonyms: NAD kinase activity
Parent terms: is a kinase activity; is a phosphotransferase activity, alcohol group as acceptor
Aspect: molecular function
Evidence codes: IBA biological aspect of ancestor; IEA electronic annotation

Genes annotated directly (2):
- nadk-1 (NAD(+) kinase): enables, IEA; IBA
- nadk-2 (NAD kinase 2, mitochondrial): enables, IEA; IBA
